Organism: Candida albicans SC5314
Source: Gene Ontology annotations
Aspect: molecular function
Evidence codes: ISM sequence model

Genes annotated directly (2):
- tL(AAG)1 (tRNA-Leu): enables, ISM PMID:9023104
- tL(AAG)2 (tRNA-Leu): enables, ISM PMID:9023104

GO term: CUU codon-amino acid adaptor activity
A triplet codon-amino acid adaptor activity that recognizes a CUU codon.
Identifier: GO:0033417
Synonyms: CTT codon-amino acid adaptor activity
Parent terms: is a triplet codon-amino acid adaptor activity
